Trim8
Mus musculus, miEAA, NPInter mature

microRNAs (9):
- mmu-miR-1193-3p
- mmu-miR-1952
- mmu-miR-216b-5p
- mmu-miR-299a-3p
- mmu-miR-324-3p
- mmu-miR-470-3p
- mmu-miR-668-3p
- mmu-miR-694
- mmu-miR-877-3p
